Organism: Homo sapiens
Source: Harmonizome
Proteins participating in complexes by manual literature curation

## NCOR-SIN3-RPD3 complex
Genes: HDAC2, NCOR2, SIN3A, SIN3B

## ITGA4-ITGB1-CD81 complex
A protein complex that consists of an alpha4-beta1 integrin complex bound to membrane protein CD81, a member of the tetraspan family. (Gene Ontology, GO_0070520)
Genes: CD81, ITGA4, ITGB1

## BKCA-beta2AR complex
Genes: ADRB2, KCNMA1

## ITGA9-ITGB1-FIGF complex
A protein complex that consists of an alpha9-beta1 integrin complex bound to vascular endothelial growth factor D. (Gene Ontology, GO_0071121)
Genes: VEGFD, ITGA9, ITGB1

## BARD1-BRCA1-CSTF64 complex
Genes: BARD1, BRCA1, CSTF2

## Il3rb1-Shc complex, IL-3 stimulated
Genes: CSF2RB, SHC1

## TCF4-CTNNB1 complex
Genes: CTNNB1, TCF4

## SKI-SMAD3-SMAD4 pentameric complex
Genes: SKI, SMAD3, SMAD4

## OAP-1-OSP/claudin-11-ITGB1 complex
Genes: CLDN11, ITGB1, TSPAN3

## NCR3-CD247 complex
Genes: CD247, NCR3

## CTCF-nucleophosmin complex
Genes: CTCF, NPM1

## DGCR8-ILF3 complex
Genes: DGCR8, ILF3

## Cd3g-Cd3e-Cd247-Canx complex
Genes: CANX, CD247, CD3E, CD3G

## SMAD7-SMURF2 complex
Genes: SMAD7, SMURF2

## TCF4-CTNNB1-SUMO1-EP300-HADAC6 complex
Genes: CTNNB1, EP300, HDAC6, SUMO1, TCF4

## PA28 complex
Genes: PSME1, PSME2

## CSK-GAP-A.p62 complex
A protein complex that contains the protein-tyrosine kinase CSK and the GTPase-activating protein (GAP)-associated p62 (GAP-A.p62); may mediate translocation of proteins, including GAP and CSK, to membrane or cytoskeletal regions upon c-Src activation. (Gene Ontology, GO_0070214)
Genes: CSK, KHDRBS1

## CCND1-CDK6 complex
Genes: CCND1, CDK6

## MRIP-RHOA complex
Genes: MPRIP, RHOA

## Smarcb1/Ini1-Smarca2-Mecp2 complex
Genes: MECP2, SMARCA2, SMARCB1

## EDG1-HTR1D complex
Genes: HTR1D, S1PR1

## MURR1-NF(kappa)Bp65-IKBA complex
Genes: COMMD1, NFKBIA, RELA

## CHUK-IKBKB-MAP3K14 complex
Genes: CHUK, IKBKB, MAP3K14

## SMAD3-SMAD4-SP1 complex
Genes: SMAD3, SMAD4, SP1

## mTORC2 complex (mTOR/FRAP1, LST8, mAVO3/RICTOR, SIN1)
Genes: MAPKAP1, MLST8, MTOR, RICTOR

## Sam68-p85 P13K-IRS-1-IR signaling complex
Genes: INSR, IRS1, KHDRBS1, PIK3R1

## p50-p65 NF(kappa)B complex
Genes: NFKB1, RELA

## RasGAP-AURKA/AURKB-survivin complex
Genes: BIRC5, RASA1

## JUND-FOSB-SMAD3-SMAD4 complex
Genes: FOSB, JUND, SMAD3, SMAD4

## SUMO1-SUA1-UBA2 complex
Genes: SAE1, SUMO1, UBA2


Collection: CORUM Protein Complexes
